# macula saccule

Organism: Danio rerio
Source: ZFIN single-gene phenotypes, by affected structure or process
Aspect: zebrafish anatomy

Portion of tissue that is a patch of thickened, pseudostratified epithelium in the inner ear, consisting of regular arrays of sensory hair cells interspersed with supporting cells. The macula saccule senses linear acceleration and gravity.  In juveniles the macula saccule is oriented vertically in a plane running along the anterioposterior body axis.  It covers the medial wall of the saccule along most of its length.

Genes whose perturbation gives this phenotype (11):
- atp2b1a (ATPase plasma membrane Ca2+ transporting 1a): (hair cell decreased amount) WT + MO1-atp2b1a ZDB-PUB-090217-47
- cdc14b (cell division cycle 14B): (cell decreased amount) WT + MO1-cdc14b ZDB-PUB-110103-5; (cilium decreased amount) WT + MO1-cdc14b ZDB-PUB-110103-5; (cilium decreased length) WT + MO1-cdc14b ZDB-PUB-110103-5
- get1 (guided entry of tail-anchored proteins factor 1): (hair cell has fewer parts of type hair cell synaptic vesicle) get1<hi1482Tg/hi1482Tg> ZDB-PUB-151125-15
- gfi1ab (growth factor independent 1A transcription repressor b): (cell population proliferation increased process quality) TU + MO1-gfi1ab + MO2-gfi1ab ZDB-PUB-200820-8; (hair cell increased amount) TU + MO1-gfi1ab + MO2-gfi1ab ZDB-PUB-200820-8; (hair cell decreased amount) TU + MO1-gfi1ab + MO2-gfi1ab ZDB-PUB-200820-8
- mcp1: (has fewer parts of type hair cell) WT + MO1-mcp1 ZDB-PUB-170921-10
- mif (macrophage migration inhibitory factor): (has fewer parts of type hair cell) WT + MO4-mif ZDB-PUB-170921-10
- mir15a-1 (microRNA 15a-1): (decreased size) WT + MO1-mir15a-1 ZDB-PUB-090511-8
- mir18a (microRNA 18a): (decreased size) WT + MO1-mir18a ZDB-PUB-090511-8
- sox2 (SRY-box transcription factor 2): (cell death increased occurrence) WT + MO2-sox2 ZDB-PUB-100105-8
- trmu (tRNA 5-methylaminomethyl-2-thiouridylate methyltransferase): (has fewer parts of type hair cell) trmu<zf3047/zf3047> ZDB-PUB-180824-10
- vdrb (vitamin D receptor b): (hair cell decreased amount) s356tTg + MO2-vdrb ZDB-PUB-160818-14

Identifier: ZFA:0007000
Synonyms: saccular macula
Parent terms: is a macula; part of saccule
